GO term: copper ion transport
Species: Candida albicans SC5314
Database: Gene Ontology annotations
Description: The directed movement of copper (Cu) ions into, out of or within a cell, or between cells, by means of some agent such as a transporter or pore.
Identifier: GO:0006825
Parent terms: is a transition metal ion transport
Child terms with annotated genes: copper ion import (16); copper ion transmembrane transport (2)
Aspect: biological process
Evidence codes: IBA biological aspect of ancestor; IGI genetic interaction; IMP mutant phenotype; ISS sequence or structural similarity

Genes annotated directly (4):
- ATX1 (copper metallochaperone): involved in, IBA
- CCC2 (Cu(2+)-transporting P-type ATPase): acts upstream of or within, ISS PMID:12067343
- CRP1 (Crp1p): acts upstream of or within, IMP PMID:10940034
- CTR1 (high-affinity Cu transporter): acts upstream of or within, IGI with SGD:S000006328, SGD:S000004403 PMID:12777486; ISS PMID:12777486

Further genes annotated to more specific terms (15):
CAALFM_C111020WA, CAALFM_C700430WA, CAALFM_CR06870CA, CAALFM_CR07300WA, CFL1, CFL11, CFL2, CFL4, CFL5, CTR2, FRE10, FRE3, FRE7, FRE9, FRP1
